# 6-phosphofructokinase complex (GO:0005945)

Organism: Homo sapiens
Source: miEAA, GO Annotations indirect mature

microRNAs (65):
hsa-miR-149-5p, hsa-miR-196b-3p, hsa-miR-484, hsa-miR-372-3p, hsa-miR-17-5p, hsa-miR-6751-3p, hsa-miR-6734-3p, hsa-miR-125a-5p, hsa-miR-512-3p, hsa-miR-373-3p, hsa-miR-520d-5p, hsa-miR-1199-5p, hsa-miR-4796-3p, hsa-miR-520b-3p, hsa-miR-455-3p, hsa-miR-2276-5p, hsa-miR-302d-3p, hsa-miR-642a-5p, hsa-miR-520e-3p, hsa-miR-153-5p, hsa-miR-1226-3p, hsa-miR-520a-3p, hsa-miR-4319, hsa-miR-6892-3p, hsa-miR-520c-3p,
hsa-miR-526b-3p, hsa-miR-26b-5p, hsa-miR-302e, hsa-miR-93-5p, hsa-miR-6807-5p, hsa-miR-125b-5p, hsa-miR-1250-3p, hsa-miR-106a-5p, hsa-miR-6810-3p, hsa-miR-320a-3p, hsa-miR-6515-3p, hsa-miR-330-5p, hsa-miR-615-3p, hsa-miR-595, hsa-miR-524-5p, hsa-miR-302b-3p, hsa-miR-20a-5p, hsa-miR-520d-3p, hsa-miR-128-3p, hsa-miR-6082, hsa-miR-2277-3p, hsa-let-7b-5p, hsa-miR-331-3p, hsa-miR-4536-3p, hsa-miR-302a-3p,
hsa-miR-8075, hsa-miR-142-5p, hsa-miR-3609, hsa-miR-5590-3p, hsa-miR-92a-3p, hsa-miR-20b-5p, hsa-miR-3163, hsa-miR-6801-3p, hsa-miR-193b-3p, hsa-miR-423-3p, hsa-miR-106b-5p, hsa-miR-302c-3p, hsa-miR-877-3p, hsa-miR-548ah-5p, hsa-miR-519d-3p
